Organism: Homo sapiens
Source: miEAA, miRWalk GO mature

microRNAs (62):
hsa-miR-16-5p hsa-miR-193b-3p hsa-let-7d-5p hsa-let-7e-5p hsa-miR-148b-3p hsa-miR-7-5p hsa-miR-182-5p hsa-miR-320a-3p hsa-miR-630 hsa-miR-106b-5p hsa-miR-1-3p hsa-miR-34b-3p hsa-miR-760 hsa-miR-196b-5p hsa-miR-148a-3p hsa-miR-34c-5p hsa-miR-34a-5p hsa-miR-92a-3p hsa-miR-15a-5p hsa-miR-17-5p hsa-miR-181b-5p hsa-miR-10b-5p hsa-miR-200c-3p hsa-miR-204-5p hsa-miR-20a-3p
hsa-let-7a-5p hsa-miR-200b-3p hsa-miR-24-2-5p hsa-miR-136-5p hsa-miR-1301-3p hsa-miR-181d-5p hsa-miR-20a-5p hsa-miR-370-3p hsa-miR-449a hsa-miR-222-3p hsa-miR-451a hsa-miR-103a-3p hsa-miR-215-5p hsa-miR-21-5p hsa-miR-143-3p hsa-miR-18a-3p hsa-miR-15b-5p hsa-miR-365a-3p hsa-miR-34b-5p hsa-miR-429 hsa-miR-153-3p hsa-miR-195-5p hsa-miR-96-5p hsa-miR-335-5p hsa-miR-744-5p
hsa-miR-296-5p hsa-miR-186-5p hsa-miR-32-5p hsa-miR-181a-5p hsa-miR-29c-3p hsa-miR-192-5p hsa-miR-9-5p hsa-miR-181c-5p hsa-miR-29a-3p hsa-miR-375-3p hsa-miR-125b-5p hsa-miR-29b-3p

microRNA set: GO0001952 regulation of cell matrix adhesion
